Organism: Mus musculus
Source: miEAA, GO Annotations indirect mature

microRNAs (87):
- mmu-miR-466c-3p
- mmu-miR-1b-5p
- mmu-miR-24-3p
- mmu-miR-129-5p
- mmu-miR-15a-5p
- mmu-miR-706
- mmu-miR-298-5p
- mmu-miR-3067-5p
- mmu-miR-190a-5p
- mmu-miR-148a-3p
- mmu-miR-381-3p
- mmu-miR-290a-5p
- mmu-miR-466o-3p
- mmu-miR-342-3p
- mmu-miR-291b-3p
- mmu-miR-105
- mmu-miR-10a-5p
- mmu-miR-370-3p
- mmu-miR-208a-3p
- mmu-miR-873a-5p
- mmu-miR-590-5p
- mmu-miR-208a-5p
- mmu-miR-324-3p
- mmu-miR-466m-3p
- mmu-miR-541-5p
- mmu-miR-292a-5p
- mmu-miR-5125
- mmu-miR-208b-3p
- mmu-miR-151-5p
- mmu-miR-1249-3p
- mmu-miR-669f-3p
- mmu-miR-133a-3p
- mmu-miR-5135
- mmu-miR-339-5p
- mmu-miR-709
- mmu-miR-466i-3p
- mmu-miR-3095-5p
- mmu-miR-5104
- mmu-miR-7b-5p
- mmu-miR-103-3p
- mmu-miR-99b-5p
- mmu-miR-29a-3p
- mmu-miR-10b-5p
- mmu-miR-466b-3p
- mmu-miR-1195
- mmu-miR-694
- mmu-miR-26a-5p
- mmu-miR-329-3p
- mmu-miR-340-5p
- mmu-miR-466f-3p
- mmu-miR-499-5p
- mmu-miR-124-3p
- mmu-miR-466q
- mmu-miR-539-3p
- mmu-miR-330-5p
- mmu-miR-1199-5p
- mmu-miR-188-5p
- mmu-miR-804
- mmu-miR-297a-5p
- mmu-miR-362-5p
- mmu-miR-34b-5p
- mmu-miR-540-5p
- mmu-miR-3572-3p
- mmu-miR-466p-3p
- mmu-miR-29b-3p
- mmu-miR-22-3p
- mmu-miR-3089-5p
- mmu-miR-1264-3p
- mmu-miR-140-5p
- mmu-miR-362-3p
- mmu-miR-425-5p
- mmu-miR-301b-3p
- mmu-miR-3110-5p
- mmu-miR-9-5p
- mmu-miR-146a-5p
- mmu-miR-665-3p
- mmu-miR-98-5p
- mmu-miR-19b-3p
- mmu-miR-206-3p
- mmu-miR-21a-5p
- mmu-miR-466l-3p
- mmu-miR-3082-5p
- mmu-miR-155-5p
- mmu-miR-666-3p
- mmu-miR-1a-3p
- mmu-miR-223-3p
- mmu-miR-29c-3p

microRNA set: positive regulation of lamellipodium assembly (GO:0010592)
